Organism: Drosophila melanogaster
Source: Alliance of Genome Resources disease annotations
Evidence codes: IEA electronic annotation

Associated genes (11):
- Nurf-38 (Nucleosome remodeling factor - 38kD): implicated via orthology, IEA based on PPA2 (Hsa)
- mys (myospheroid): implicated via orthology, IEA based on ITGB3 (Hsa)
- Itpr (Inositol 1,4,5,-trisphosphate receptor): marker via orthology, IEA based on Itpr1 (Rno)
- Ank2 (Ankyrin 2): implicated via orthology, IEA based on ANK2 (Hsa)
- Ank (Ankyrin): implicated via orthology, IEA based on ANK2 (Hsa)
- Octalpha2R (alpha2-adrenergic-like octopamine receptor): implicated via orthology, IEA based on ADRA2B (Hsa)
- Sur (Sulfonylurea receptor): implicated via orthology, IEA based on Abcc8 (Rno)
- Cdlc2 (Cytoplasmic dynein light chain 2): marker via orthology, IEA based on Dynll1 (Rno)
- Acsl (Acyl-CoA synthetase long-chain): implicated via orthology, IEA based on ACSL3 (Hsa)
- nej (nejire): marker via orthology, IEA based on EP300 (Hsa)
- Atg7 (Autophagy-related 7): implicated via orthology, IEA based on Atg7 (Rno)

Disease: cardiac arrest
A congestive heart failure characterized by a sudden stop in effective blood circulation due to the failure of the heart to contract effectively or at all.
Identifier: DOID:0060319
Synonyms: Asystole; asystoles; Cardiopulmonary Arrest; circulatory arrest; heart arrest
Parent terms: is a congestive heart failure
